Organism: Xenopus laevis
Source: Gene Ontology annotations
Aspect: cellular component
Evidence codes: ISS sequence or structural similarity

Genes annotated directly (1):
- tmem79.L (transmembrane protein 79 L homeolog): is active in, ISS PMID:32924931

GO term: cis-Golgi network membrane
The lipid bilayer surrounding any of the compartments that make up the cis-Golgi network.
Identifier: GO:0033106
Synonyms: cis Golgi network membrane
Parent terms: is a bounding membrane of organelle; part of cis-Golgi network
